Phenotype: filamentous growth: increased (isoamylol)
Species: Saccharomyces cerevisiae S288C
Database: Saccharomyces Genome Database phenotype annotations
Parent terms: is a filamentous growth: increased

Genes whose perturbation gives this phenotype (1):
- GRE2 (methylglyoxal reductase (NADPH-dependent) GRE2): null, classical genetics PMID:16999827
